Organism: Homo sapiens
Source: Probes & Drugs

Targets (6):
- FFP: biochemical pActivity 4.7
- GAA (alpha glucosidase): biochemical pActivity 5.25
- HTT (huntingtin): biochemical pActivity 4.8
- KMT2A (lysine methyltransferase 2A): biochemical pActivity 5.25
- MEN1 (menin 1): biochemical pActivity 5.25
- NPSR1 (neuropeptide S receptor 1): biochemical pActivity 5.0

Compound: PD234001
